Organism: Homo sapiens
Source: Gene Ontology annotations
Aspect: biological process
Evidence codes: IEA electronic annotation

Genes annotated directly (2):
- COL1A1 (collagen type I alpha 1 chain): involved in, IEA
- PLCB1 (phospholipase C beta 1): involved in, IEA

GO term: cellular response to fluoride
Any process that results in a change in state or activity of a cell (in terms of movement, secretion, enzyme production, gene expression, etc.) as a result of a fluoride stimulus.
Identifier: GO:1902618
Parent terms: is a cellular response to chemical stimulus; is a response to fluoride
